# ZNF449 (zinc finger protein 449)

Organism: Homo sapiens
Source: ChEA3 tissue library, colon
Content: genes co-expressed with the factor in samples of this tissue

Co-expressed genes (300):
THAP8, FOXO6, TUBE1, SYCE2, CNOT6LP1, ZNF155, RP11-566K19.5, SNX25P1, MC5R, RP5-892F13.2, AF131216.1, SEPHS1P6, ZNF728, THUMPD3P1, FCRLB, RP11-130L8.3, CTD-3105H18.16, HOXB4, IFT46, OR6R2P, XPA, SLC2A3P4, BANF1P3, BLZF2P, CMC4,
IFT56, SHMT1P1, RPL6P27, AC078899.1, NIF3L1, CTD-2554C21.1, RPS6KC1, EEF1A1P31, RP11-270C12.3, CLPB, H3-7, CTD-2158P22.1, SUMO4, AC006033.22, RP11-1012A1.4, EFCAB7, KCNA2, GDF10, SNHG33, POGLUT2, NPAS4, IPO11, GPHRA, CTPS1, PCDHB10,
CA11, CTC-359D24.3, AC069368.3, RP11-231C18.3, PRMT3, NF1P9, NPM1P29, PRDM8, LIN9, GNAQP1, LVRN, FOXD3, GPX1P2, LIPT2, SSR4P1, DUSP28, EEF1A1P6, RPS7P11, ARL14EP, RP11-51L5.7, SETP5, TEX101, SDHAF3, METTL15, UPRT,
ARMCX5, CEP83, C19orf44, GPN3, RPL21, DCPS, C1orf52, TMEM86A, HSDL1, METTL5, RSL24D1P1, E2F6, BRD7P4, SMIM11B, KCTD7, BBS4, LSM6, PTRH2, CDC37L1, RNF216, C8orf58, RPS10P3, SOX15, UBE2E2, PIK3R4,
STON1-GTF2A1L, GCFC2, LRRC42, AC002310.11, AL049829.1, FAM120A2P, TMEM237, WDFY2, RP1-313L4.4, WBP1, DUS4L, POU2F1, OGFOD1, TSSK3, ZNF274, UBA5, SPOP, POLR3F, ZNF248, RP11-174O3.3, RPS7P1, RP11-446E9.1, STAC, CH17-270A2.2, STAM,
ANAPC10, DCUN1D5, TMEM67, GTF2H2C, ZNHIT6, THUMPD2, KCNAB1, TUBGCP5, HMG20A, ARB2A, CDK8, KIAA1586, NRF1, POLR1C, OTUD6B, CSDC2, TIMM8A, KCND1, RWDD2B, TRIM32, FRY, CHRNB1, SPRTN, ZNF572, PCDHGB5,
RP11-61N20.3, POT1, TMEM216, HYLS1, DUSP12, RAD51B, SMPX, SEC61A2, PIBF1, PRPF40A, PTPDC1, ARL3, SUGT1P1, HSPA9, SBDSP1, TATDN1, POP4, RNASEH2B, NOL11, XRCC1, MYNN, ZNRD2, HIKESHI, LURAP1, POLR2K,
HNRNPC, PHOSPHO2, ZNF547, OSGEPL1, ANO2, TTC17, CCAR1, NUP62CL, HDAC2, C10orf88, GMCL1, STX8, RPL32P3, SDAD1, DOK6, ZNF786, ZFP28, CCDC7, LNP1, CDKN2C, UBAP2, USP31, DNAAF19, FKBP3, NUDT17,
AC245100.1, SNAP47, NKX3-2, EBAG9, C1D, CARS1, RAB4B-EGLN2, FAM133B, PABPC1P4, TRO, GTPBP8, UBE2V2, RNASE10, CAND2, ZBTB24, PFDN4, FERRY3, ZNF699, NIP7, EXOSC3, SESTD1, SAP30, DNAJC19, CTD-2583A14.10, SHISA4,
ANKRD26, EXOSC1, BRMS1L, GTF2E1, TMEM185B, FAM27E3, ANKRD49, CCNT2, TAF1B, ABHD13, C1orf50, ADRM1, MTNAP1, H4C5, LONRF3, RPP40, EEF1E1, RP11-308D16.2, JHY, PAQR3, ADAMTS8, SYNGR4, NINL, CCDC134, MRPL44,
POLR2D, DYRK3, HECTD2, RP11-474G23.1, TTC33, CPSF3, CHCHD3, ZNG1F, KBTBD3, ZKSCAN8P1, CCDC82, TOP3A, RHEB, CTC-487M23.8, TIMM9, MRPL40, LRCH2, AKAP10, ST3GAL3, CDC123, PSTK, ABRAXAS2, MAP3K14, VCPKMT, CD200R1,
ZFR, CHAC2, RP11-15J10.1, TRMT2B, MIX23, ENOX2, FXYD5, PRDM6, HACL1, MTHFD1, ZNF45, KPNA1, CETN3, STAU2, ALKBH3, SPG21, WDR70, PLRG1, CWC22, DKC1, BLTP3A, LMAN2L, RPS26, PRKRA, AP1AR
